Organism: Homo sapiens
Source: Harmonizome dataset Klijn et al., Nat. Biotechnol., 2015 Cell Line Gene Mutation Profiles
Set type: cell line
Association: gene-cell line associations by mutation of gene in cell line
Measurement: single nucleotide polymorphism by microarray

Genes (139):
FANCL, RNF167, ANKRD11, CCZ1B, CD276, GNAZ, XAB2, NCBP1, ZKSCAN5, ULK4, TRIM13, NIBAN1, TEX22, PTPRU, ZNF609, TEP1, LAPTM4B, TECPR1, PPP1R12A, MAP1S, DOCK6, KIF21A, ZNF264, GALNT4, MOB1B,
HAUS6, ARHGEF40, SCP2, GATB, YLPM1, RFX1, ZNF678, UHMK1, PAFAH2, SCAPER, ADGRL3, PDIA5, CCDC18, KIF5B, PWWP2A, SEC31A, CDC40, NAV3, CASKIN1, PNISR, PUM2, MECR, CBLL1, CADM2, BIRC6,
RFX3, BMP2K, RARS2, CEP43, MYCBPAP, TRIM11, EGFR, CDC7, MAN2A2, TRIP12, CHRNA3, MICALL1, RNF111, KDM2B, ARMCX1, TET1, NUCLEOLIN, GARS1, PCNX2, ZBTB45, RMC1, AHCTF1, MAP3K12, CAPN15, FLJ22184,
ITPKC, BECN1, TMEM87A, USP6NL, MCUB, TTN, RFXANK, CCDC169-SOHLH2, PTEN, EYS, ESRRG, ZBED11, CDH22, NCAM2, PPAT, GPX4, LSG1, FIGN, FZD9, LIPT2, CLASP1, CCDC15, C2orf81, CEP350, GON4L,
CLSTN2, ETS2, TMEM176A, PARP12, NAGA, ZNF804A, CUL3, CLDN24, PCDHGB1, FBXO11, PLEKHG4B, HSPG2, ARID5B, COL3A1, ZBTB7B, CCDC9, CTDP1, GK5, TSLIG3B, GRAMD1C, CEP192, STIP1, CBX4, CFAP126, VPS50,
ANO10, TRIM21, DPYD, ZDHHC11, POC1B-GALNT4, KMT2D, SOHLH2, C2CD4C, NOP58, MED19, RB1, FMN2, DNHD1, NIPBL

Gene list: NCI-H2081
disease: carcinoma; classic small cell lung cancer (lung primary) (Cell Line Ontology, CLO_0008046)
